# KLF12 (KLF transcription factor 12) (part 1 of 2)

Organism: Homo sapiens
Source: TFLink, small- and large-scale evidence

Targets (5612):
A1BG AAAS AACS AAGAB AAMP AANAT AAR2 AARSD1 AASDHPPT ABCA3 ABCA7 ABCB10 ABCB8 ABCB9 ABCC10 ABCC3 ABCD1 ABCD3 ABCF1 ABCF3 ABHD1 ABHD11 ABHD12 ABHD16A ABHD17A
ABHD18 ABHD2 ABHD3 ABHD5 ABI1 ABI2 ABL1 ABLIM2 ABLIM3 ABRAXAS1 ACAA1 ACACA ACACB ACAD8 ACAD9 ACADM ACADS ACADSB ACAP1 ACAP2 ACAP3 ACAT1 ACAT2 ACBD4 ACBD7
ACCS ACD ACE ACER2 ACER3 ACLY ACO1 ACO2 ACOT11 ACOT13 ACOT7 ACOX3 ACOXL ACP6 ACSBG2 ACSF3 ACSL4 ACSS1 ACSS2 ACTB ACTG1 ACTL6A ACTN1 ACTN2 ACTN3
ACTN4 ACTR10 ACTR2 ACTR3 ACTR5 ACVR1 ACVR2B ACVRL1 ACYP1 ACYP2 ADAM10 ADAM15 ADAM17 ADAM19 ADAM33 ADAMTS10 ADAMTSL4 ADAMTSL5 ADAP1 ADAP2 ADAT2 ADAT3 ADCK5 ADCY9 ADD1
ADD2 ADGRA1 ADGRG6 ADGRV1 ADIPOR1 ADISSP ADK ADM2 ADORA2A ADPGK ADRA1B ADSL AFF1 AFF3 AFG1L AFG2B AFG3L2 AFMID AFTPH AGA AGAP3 AGFG2 AGGF1 AGL AGPAT2
AGPAT5 AGPS AGRN AGTPBP1 AHCTF1 AHCY AHCYL1 AHCYL2 AHNAK2 AHRR AHSA2P AIDA AIFM2 AIRIM AJM1 AK2 AK4 AK6 AK7 AK8 AKAP1 AKAP11 AKAP12 AKAP7 AKAP8
AKAP9 AKIP1 AKIRIN1 AKIRIN2 AKR1A1 AKR1D1 AKR7A2 AKT1S1 AKT2 AKTIP ALAD ALDH16A1 ALDH1A2 ALDH1B1 ALDH1L2 ALDH3A2 ALDH4A1 ALDH6A1 ALDH7A1 ALDOA ALDOC ALG11 ALG12 ALG2 ALG5
ALG9 ALKBH4 ALKBH5 ALKBH6 ALKBH7 ALMS1 ALPG ALS2 ALYREF AMACR AMD1 AMER1 AMFR AMIGO2 AMN1 AMOT AMOTL1 AMOTL2 AMPD2 AMZ2 ANAPC11 ANAPC15 ANAPC16 ANAPC2 ANAPC4
ANAPC5 ANG ANGEL2 ANK2 ANK3 ANKFY1 ANKLE2 ANKMY1 ANKRD10 ANKRD11 ANKRD12 ANKRD13B ANKRD13D ANKRD16 ANKRD20A4P ANKRD23 ANKRD24 ANKRD27 ANKRD28 ANKRD31 ANKRD33B ANKRD34A ANKRD34B ANKRD35 ANKRD37
ANKRD39 ANKRD40 ANKRD50 ANKRD52 ANKRD54 ANKRD6 ANKRD63 ANKRD7 ANKS1A ANKS3 ANKS6 ANLN ANO10 ANO8 ANO9 ANP32A ANP32B ANXA11 ANXA2 ANXA4 ANXA5 ANXA7 AOPEP AP1AR AP1B1
AP1M1 AP1S1 AP1S2 AP2A1 AP2B1 AP2M1 AP3B2 AP3D1 AP3M1 AP3M2 AP3S1 AP4B1 AP4M1 AP4S1 AP5M1 AP5S1 APAF1 APBB3 APC APC2 APH1A API5 APLF APLP1 APOO
APOOL APPL1 APRT APTX AQR ARAP1 ARB2A ARC ARF1 ARF3 ARFGAP1 ARFGAP3 ARFGEF1 ARFGEF2 ARFIP1 ARG2 ARHGAP1 ARHGAP17 ARHGAP21 ARHGAP22 ARHGAP26 ARHGAP27 ARHGAP28 ARHGAP29 ARHGAP33
ARHGAP4 ARHGAP45 ARHGAP5 ARHGEF1 ARHGEF10 ARHGEF11 ARHGEF16 ARHGEF18 ARHGEF19 ARHGEF2 ARHGEF28 ARHGEF3 ARID1A ARID1B ARID4B ARID5A ARIH1 ARL13B ARL2BP ARL3 ARL4A ARL5B ARL6 ARL6IP1 ARL6IP4
ARL8B ARMC10 ARMC2 ARMC5 ARMC8 ARMH1 ARMH3 ARMH4 ARPC1B ARPC4 ARPC4-TTLL3 ARPC5L ARPP19 ARRB1 ARRDC1 ARSA ART5 ARTN ASAH1 ASAP1 ASAP3 ASB1 ASB6 ASCC1 ASCC3
ASF1A ASH2L ASL ASMTL ASNS ASPH ASPHD1 ASPSCR1 ASTE1 ASTL ASXL1 ASXL2 ATAD1 ATAD2 ATAD2B ATAD3A ATAD3B ATE1 ATF2 ATF3 ATF4 ATF6B ATF7 ATF7-NPFF ATG101
ATG12 ATG13 ATG16L2 ATG2A ATG3 ATG4B ATG4C ATG4D ATG5 ATIC ATL1 ATL2 ATM ATN1 ATOSB ATP12A ATP13A2 ATP13A3 ATP13A4 ATP1B1 ATP1B3 ATP23 ATP2A1 ATP2A3 ATP2B1
ATP2C1 ATP4A ATP5F1A ATP5F1C ATP5F1E ATP5ME ATP5MF ATP5MF-PTCD1 ATP5MJ ATP5PD ATP6AP1 ATP6V0A1 ATP6V0C ATP6V0E1 ATP6V0E2 ATP6V1D ATP6V1E1 ATP6V1G2 ATP6V1G2-DDX39B ATP7B ATP8A1 ATP8B1 ATP8B2 ATP8B3 ATP9B
ATPAF1 ATRAID ATRIP ATRN ATXN10 ATXN1L ATXN2 ATXN2L ATXN3 ATXN7 AUNIP AUP1 AURKAIP1 AUTS2 AVL9 AVPI1 AVPR2 AXIN1 AZI2 AZIN1 AZIN2 B3GALNT2 B3GALT4 B3GAT3 B3GLCT
B3GNT4 B3GNT8 B4GALNT4 B4GALT1 B4GALT3 B4GALT4 B4GALT5 B4GALT7 B9D1 B9D2 BACH1 BACH2 BAD BAG1 BAG3 BAG5 BAG6 BAIAP2L1 BAK1 BANF1 BANP BAP1 BATF3 BAZ1B BAZ2A
BBIP1 BBLN BBS1 BCAP31 BCAR1 BCAR3 BCAS3 BCAT2 BCDIN3D BCKDHA BCKDHB BCKDK BCL10 BCL2L1 BCL2L11 BCL2L12 BCL2L13 BCL2L2 BCL3 BCL6B BCL7B BCL7C BCL9 BCS1L BEND3
BEND6 BEX4 BHLHA15 BHLHE40 BICC1 BICD1 BICDL1 BICRA BICRAL BID BIRC5 BIRC6 BLMH BLOC1S1 BLOC1S2 BLOC1S5 BLOC1S5-TXNDC5 BLTP1 BLTP2 BLZF1 BMAL2 BMP7 BMP8A BMP8B BMPR1A
BMPR2 BNIP2 BNIP3 BNIP3L BORA BORCS5 BORCS7 BORCS7-ASMT BORCS8 BPHL BPNT2 BPTF BRCA2 BRD2 BRD3 BRD3OS BRD9 BRF1 BRI3 BRIX1 BRME1 BRMS1L BROX BRPF1 BRSK2
BRWD1 BSCL2 BSG BSPRY BTBD1 BTBD10 BTBD3 BTBD9 BTD BTG3 BYSL BZW1 C11orf24 C11orf91 C12orf57 C12orf76 C14orf132 C15orf40 C16orf86 C16orf95 C17orf100 C17orf67 C17orf75 C18orf32 C19orf12
C19orf38 C19orf47 C1GALT1 C1GALT1C1 C1orf159 C1orf21 C1orf52 C1orf87 C1QL1 C1QL4 C20orf96 C21orf58 C2CD3 C2orf15 C2orf72 C2orf76 C2orf81 C2orf92 C3orf38 C3orf52 C4orf36 C5orf24 C5orf34 C5orf52 C6orf120
C6orf136 C6orf52 C6orf89 C7orf25 C8G C8orf33 C8orf48 C8orf82 C8orf88 C9orf43 CA11 CA5B CAB39 CAB39L CABIN1 CABYR CACNA2D3 CACNA2D4 CACNB3 CACTIN CACUL1 CACYBP CAD CADM1 CALCOCO1
CALCOCO2 CALM1 CALM2 CALM3 CALU CAMK4 CAMKK1 CAMKK2 CAMKMT CAMSAP1 CAND1 CAND2 CANT1 CANX CAP1 CAP2 CAPN1 CAPN10 CAPN12 CAPN15 CAPN5 CAPNS1 CAPRIN2 CAPZA1 CAPZA2
CARD10 CARD8 CARHSP1 CARM1 CARMIL1 CARMIL2 CARMIL3 CARS1 CARS2 CASC3 CASK CASKIN2 CASP3 CASP7 CASP8 CASP9 CAST CASTOR1 CASTOR3P CASZ1 CAT CATSPERE CATSPERG CAV1 CAVIN1
CBL CBLL1 CBLN3 CBR1 CBX2 CBX3 CBX4 CBX5 CBX8 CC2D1A CC2D1B CC2D2B CCAR2 CCDC107 CCDC12 CCDC121 CCDC122 CCDC127 CCDC138 CCDC14 CCDC15 CCDC167 CCDC18 CCDC186 CCDC188
CCDC24 CCDC28A CCDC28A-AS1 CCDC3 CCDC42 CCDC47 CCDC57 CCDC59 CCDC6 CCDC61 CCDC68 CCDC71L CCDC77 CCDC8 CCDC82 CCDC85A CCDC85C CCDC86 CCDC88A CCDC9 CCDC91 CCDC92 CCDC97 CCDC9B CCHCR1
CCM2 CCM2L CCN2 CCNA1 CCNA2 CCNB1 CCND3 CCNDBP1 CCNE1 CCNE2 CCNF CCNJ CCNJL CCNK CCNL1 CCNL2 CCNT1 CCNT2 CCNY CCP110 CCSAP CCSER1 CCSER2 CCT2 CCT8
CD164 CD164L2 CD19 CD276 CD2AP CD2BP2 CD320 CD46 CD55 CD58 CD81 CD82 CD99 CDC14B CDC16 CDC20 CDC23 CDC27 CDC34 CDC37 CDC40 CDC42 CDC42BPA CDC42EP1 CDC42EP2
CDC42EP4 CDC42SE2 CDC45 CDC50A CDC7 CDC73 CDCA2 CDCA3 CDCA4 CDCA5 CDCA7 CDCA7L CDCA8 CDH1 CDH15 CDHR2 CDIP1 CDK10 CDK13 CDK16 CDK19 CDK4 CDK5R1 CDK7 CDK9
CDKL1 CDKL2 CDKL5 CDKN1A CDKN2AIP CDKN2B CDKN2C CDKN2D CDPF1 CDR2 CDS1 CDS2 CDT1 CDV3 CDYL CEACAM7 CEBPA CEBPB CEBPG CECR2 CELF1 CELF2 CELF5 CELF6 CELSR1
CEMIP CEMP1 CENATAC CEND1 CENPBD1P CENPH CENPO CENPQ CENPS CENPS-CORT CENPT CENPW CEP104 CEP112 CEP120 CEP131 CEP15 CEP164 CEP170 CEP20 CEP250 CEP41 CEP55 CEP57 CEP57L1
CEP68 CEP72 CEP78 CEP85 CEP85L CEP89 CEP95 CERCAM CERS5 CERS6 CERT1 CFAP161 CFAP184 CFAP20 CFAP20DC CFAP210 CFAP221 CFAP263 CFAP298 CFAP298-TCP10L CFAP410 CFAP58 CFAP97 CFAP99 CFL1
CFL2 CFLAR CGB7 CGGBP1 CGN CGRRF1 CHAC1 CHAF1A CHAF1B CHAMP1 CHCHD10 CHCT1 CHD1L CHD2 CHD3 CHD7 CHD9 CHDH CHID1 CHKA CHKB CHKB-CPT1B CHML CHMP1A CHMP1B
CHMP3 CHMP4A CHMP4B CHMP5 CHP1 CHPF CHRAC1 CHRNA4 CHRNA5 CHRNE CHST6 CHST7 CHSY1 CHTF18 CHTOP CHUK CHURC1 CHURC1-FNTB CIAO1 CIB1 CIB2 CILP2 CIMIP6 CIP2A CIPC
CIRBP CISD1 CISD3 CIT CITED4 CIZ1 CKAP2L CKAP5 CKB CKS2 CLBA1 CLCC1 CLCN6 CLCNKA CLDN23 CLDN6 CLIC1 CLIC4 CLK3 CLK4 CLMB CLN6 CLN8 CLP1 CLPB
CLPP CLPSL2 CLPTM1 CLPX CLTA CLTC CLTCL1 CLUH CLYBL CMBL CMPK1 CMSS1 CMTM3 CMTM4 CMTR1 CNDP2 CNEP1R1 CNGA1 CNGA4 CNIH1 CNIH3 CNIH4 CNKSR1 CNKSR3 CNN3
CNNM3 CNNM4 CNOT10 CNOT11 CNOT12 CNOT4 CNOT6L CNOT8 CNOT9 CNPPD1 CNPY2 CNTNAP2 COA7 COA8 COASY COBLL1 COG2 COIL COL1A1 COL24A1 COL25A1 COL4A3 COL4A4 COL5A1 COL5A3
COL6A1 COL6A2 COLGALT1 COMMD2 COMMD4 COMMD5 COMMD8 COMT COMTD1 COPA COPS3 COPS4 COPS5 COPZ1 COQ10B COQ2 COQ5 COQ6 COQ8B CORO1A CORO1C CORO2A CORO7 CORO7-PAM16 COX15
COX5A COX6A1 COX7A2L CPAMD8 CPAP CPEB1 CPEB2 CPEB4 CPED1 CPLANE2 CPM CPPED1 CPQ CPSF1 CPSF3 CPT1C CPT2 CRACR2A CRBN CRCP CREB3 CREB3L2 CREB5 CREBL2 CREBRF
CREBZF CRELD2 CRHR1 CRIP1 CRIP2 CRIP3 CRIPAK CRK CRKL CRLF3 CRTAP CRTC2 CRY2 CRYBG1 CRYBG2 CRYBG3 CRYM CRYZ CRYZL1 CS CSGALNACT1 CSGALNACT2 CSK CSNK1D CSNK1E
CSNK1G1 CSNK1G2 CSNK2A2 CSNK2B CSPG5 CSPP1 CSRNP1 CSRNP2 CSRP2 CST3 CSTB CTBP2 CTCF CTDNEP1 CTDSP1 CTDSP2 CTDSPL2 CTH CTNNB1 CTNNBIP1 CTNS CTPS1 CTSH CTSV CTTN
CTTNBP2 CUEDC2 CUL1 CUL3 CUL5 CUL7 CUTC CUX1 CXADR CXCL1 CXCL3 CXorf38 CXXC1 CYB561D1 CYB561D2 CYB5R1 CYB5R4 CYBA CYBC1 CYCS CYFIP1 CYLD CYP1B1 CYP2J2 CYP2S1
CYP2U1 CYP39A1 CYP46A1 CYP4V2 CYP51A1 CYRIB CYSTM1 CYTH3 CZIB DAD1 DAG1 DALRD3 DAP DAPK1 DAPK3 DARS1 DAXX DAZAP1 DBF4 DBI DBN1 DBNDD2 DBNL DBP DBR1
DCAF11 DCAF13 DCAF15 DCAF17 DCAF4 DCAF6 DCAKD DCK DCLK2 DCLRE1A DCLRE1B DCP1A DCP1B DCP2 DCPH1 DCTN1 DCTN2 DCTN6 DCUN1D1 DCUN1D2 DCUN1D4 DCUN1D5 DCXR DDA1 DDAH2
DDB2 DDHD2 DDI2 DDIT3 DDOST DDX21 DDX3X DDX41 DDX42 DDX46 DDX5 DDX51 DDX54 DDX59 DDX6 DECR2 DEDD2 DELE1 DENND1B DENND2B DENND2C DENND3 DENND4A DENR DEPDC5
DERA DESI2 DET1 DFFB DGCR2 DGCR6L DGCR8 DGKE DGLUCY DGUOK DHCR24 DHCR7 DHDDS DHODH DHRS1 DHRS11 DHRS12 DHRS13 DHRS4 DHTKD1 DHX30 DHX34 DHX35 DHX37 DHX58
DHX9 DIABLO DIAPH1 DICER1 DIDO1 DIP2A DIPK1B DIPK2A DIS3 DIXDC1 DKC1 DKKL1 DLAT DLD DLG1 DLG2 DLG4 DLG5 DLGAP4 DLGAP5 DLL3 DLL4 DLX4 DMKN DMPK
DMRTC2 DMWD DNAAF1 DNAAF19 DNAAF3 DNAAF8 DNAAF9 DNAH11 DNAH14 DNAH2 DNAI1 DNAI4 DNAJA1 DNAJA2 DNAJB1 DNAJB12 DNAJB2 DNAJB4 DNAJB5 DNAJB6 DNAJC1 DNAJC10 DNAJC13 DNAJC16 DNAJC17
DNAJC2 DNAJC21 DNAJC27 DNAJC3 DNAJC5 DNAJC7 DNAJC9 DNAL4 DNASE2 DNLZ DNM1 DNM1L DNM2 DNMBP DNTTIP1 DOC2A DOCK4 DOCK5 DOCK6 DOCK7 DOK1 DOK4 DOLK DONSON DOP1B
DPCD DPF1 DPF3 DPH1 DPH3 DPH5 DPY19L3 DPY19L4 DPYD DPYSL2 DPYSL3 DPYSL4 DR1 DRC10 DRC4 DRC5 DRG1 DRG2 DSCC1 DSE DSG2 DSN1 DSP DST DSTYK
DTD1 DTD2 DTL DTWD1 DTX1 DTX3L DUS1L DUSP1 DUSP10 DUSP16 DUSP18 DUSP22 DUSP3 DUSP5 DUSP6 DUSP7 DUT DVL2 DXO DYNC1H1 DYNC1I1 DYNC1I2 DYNC1LI1 DYNC1LI2 DYNC2H1
DYNC2I1 DYNC2I2 DYNLL1 DYNLT1 DYNLT2 DYNLT2B DYNLT3 DYRK1A DYRK1B DYRK2 DYRK3 DZANK1 DZIP3 E2F1 E2F3 E2F6 E2F7 E2F8 E4F1 EARS2 EBAG9 EBF4 EBNA1BP2 EBPL ECD
ECE1 ECI1 EDA EDARADD EDC3 EDC4 EDEM1 EEA1 EEF1A1 EEF1AKMT3 EEF1E1 EEF1E1-BLOC1S5 EEF2 EEF2KMT EEIG1 EEIG2 EEPD1 EFCAB12 EFCAB14 EFEMP2 EFHB EFHC1 EFHD2 EFL1 EFNA3
EFNB2 EFNB3 EFTUD2 EGFL7 EGFLAM EGLN2 EGLN3 EGR1 EHBP1 EHD1 EHHADH EHMT1 EI24 EIF1 EIF1AD EIF1AX EIF2A EIF2AK4 EIF2B1 EIF2B4 EIF2D EIF2S1 EIF2S3 EIF3K EIF3M
EIF4A1 EIF4A3 EIF4E2 EIF4EBP1 EIF4ENIF1 EIF4H EIF5A EIF5A2 EIPR1 ELAC2 ELF1 ELF2 ELK4 ELL ELMO2 ELMO3 ELMOD2 ELOA ELOB ELOVL1 ELOVL2 ELOVL7 ELP3 ELP5 EMB
EMC3 EMC9 EMD EME1 EME2 EML2 EML4 EML6 EMP2 EMP3 ENC1 ENDOG ENDOV ENKD1 ENKUR ENO1 ENO3 ENOPH1 ENPP1 ENPP5 ENTPD2 ENTPD4 ENTPD6 ENTPD8 EOGT
EOLA1 EP400 EPB41 EPB41L2 EPB41L3 EPB41L4A EPB41L5 EPDR1 EPG5 EPHA8 EPHX1 EPHX2 EPM2AIP1 EPN1 EPOR EPRS1 EPS15L1 EPS8 EPS8L1 EPS8L2 ERBB3 ERBB4 ERBIN ERC1 ERCC1
ERCC5 ERF ERGIC1 ERGIC3 ERI2 ERICH1 ERLIN1 ERLIN2 ERMARD ERN1 ERO1A ERO1B ERP29 ERP44 ESD ESF1 ESPL1 ESR2 ESRP2 ESRRA ESYT1 ESYT2 ETF1 ETFA ETFB
ETHE1 ETNK1 ETS1 ETV3 ETV4 EVC EVI5L EVL EXD1 EXD3 EXO1 EXOC1 EXOC2 EXOC5 EXOC6B EXOC7 EXOSC10 EXOSC3 EXOSC5 EXOSC7 EXOSC8 EXPH5 EXTL2 EYA2 EYA3
EZH2 EZR F12 F2RL1 F3 FA2H FAABTP FAAH FAAP20 FAAP24 FADS3 FAF1 FAHD1 FAM107B FAM110A FAM111B FAM114A1 FAM114A2 FAM117A FAM120B FAM131A FAM135A FAM149B1 FAM161A FAM169A
FAM174A FAM177A1 FAM187A FAM193A FAM199X FAM20B FAM20C FAM216A FAM218A FAM219A FAM219B FAM220A FAM221A FAM227B FAM228B FAM234A FAM241A FAM241B FAM3A FAM3C FAM47E FAM76A FAM76B FAM81A FAM86B1
FAM86C1P FAM89A FAM8A1 FAM91A1 FAN1 FANCA FANCB FANCC FANCE FANCG FAR1 FAR2 FARP2 FARSB FAS FASTK FASTKD4 FAT1 FAU FBH1 FBLN1 FBLN5 FBN2 FBN3 FBRSL1
FBXL12 FBXL13 FBXL14 FBXL17 FBXL2 FBXL20 FBXL5 FBXL6 FBXL8 FBXL9P FBXO11 FBXO15 FBXO17 FBXO21 FBXO22 FBXO24 FBXO27 FBXO3 FBXO31 FBXO34 FBXO4 FBXO45 FBXO46 FBXO48 FBXO6
FBXO7 FBXW11 FBXW2 FBXW4 FBXW5 FBXW7 FBXW8 FCHO1 FCHSD2 FDFT1 FDX1 FDXR FECH FEM1B FER FGD4 FGD6 FGF13 FGFR1OP2 FGFR4 FHAD1 FHIP1B FHOD1 FIBP FIS1
FIZ1 FKBP1B FKBP3 FKBP4 FKBP7 FKBP9 FLII FLNA FLOT1 FLOT2 FMNL3 FNDC4 FNIP1 FNTB FOSB FOSL1 FOSL2 FOXA2 FOXA3 FOXD3 FOXF1 FOXI3 FOXK2 FOXN2 FOXN3
FOXO3 FOXO6 FOXP4 FOXRED1 FOXRED2 FPGT FRA10AC1 FRAT2 FRG1 FRMD4A FRMD6 FRS2 FRS3 FSAF1 FSD1 FSD1L FSTL1 FTH1 FUBP1 FUBP3 FUNDC1 FURIN FUZ FXR1 FXR2
FXYD3 FXYD5 FXYD7 FYCO1 FYTTD1 FZD4 FZD5 FZD7 FZD8 FZD9 FZR1 G2E3 G3BP2 GABARAP GABARAPL1 GABARAPL2 GABBR1 GADD45G GALE GALK1 GALNT10 GALNT11 GALNT18 GALNT2 GALNT4
GALNT6 GALT GAN GANC GAPDH GAR1 GAREM1 GAREM2 GARNL3 GARRE1 GART GAS2 GAS2L1 GATA2 GATA4 GATAD2A GATD1 GATM GBA1 GBX1 GCA GCC2 GCH1 GCK GCLM
GCN1 GCNT1 GCSH GDF5 GDF9 GDI2 GDPD5 GDPGP1 GEMIN4 GEMIN5 GEMIN8 GET4 GFER GFI1B GFOD1 GFOD2 GFPT2 GGA1 GGA2 GGACT GGH GGNBP2 GGPS1 GGT7 GID8
GIGYF2 GIN1 GINM1 GINS1 GINS2 GIPC1 GIPC2 GIT1 GJA1 GJC1 GK GLB1 GLE1 GLG1 GLI4 GLIPR2 GLMP GLRX2 GLRX3 GLRX5 GLT8D2 GLUD1 GM2A GMCL1 GMFB
GMFG GMPPB GNA11 GNA13 GNAI2 GNAI3 GNAL GNAQ GNAT2 GNB1 GNB2 GNB4 GNE GNG12 GNG2 GNG4 GNL2 GNL3 GNPAT GNPNAT1 GNPTAB GNPTG GNS GOLGA2 GOLGA3
GOLGA5 GOLGA7 GOLGB1 GOLIM4 GOLM2 GOLT1B GON4L GON7 GOPC GPANK1 GPAT4 GPATCH1 GPATCH2L GPATCH8 GPBP1L1 GPC2 GPC5 GPCPD1 GPD1L GPD2 GPHN GPHRA GPHRB GPI GPM6B
GPN1 GPN2 GPN3 GPR137 GPR146 GPR155 GPR157 GPR158 GPR160 GPR162 GPR176 GPR37 GPR6 GPR63 GPRC5C GPS1 GPSM1 GPSM2 GPT2 GPX1 GPX4 GRAMD1A GRAMD1B GRAMD1C GRB2
GRIN1 GRK1 GRK5 GRK6 GRN GRPEL1 GRPEL2 GRSF1 GSDMA GSK3B GSPT1 GSR GSTCD GSTZ1 GTF2A1 GTF2A2 GTF2E1 GTF2E2 GTF2F1 GTF2H1 GTF2H3 GTF2H4 GTF3C5 GTF3C6 GTPBP2
GTPBP3 GTPBP4 GUK1 GUSB GVQW3 GXYLT1 GYS1 GZF1 H2AC20 H2AZ2 H2BC4 H3-3A H4C1 H6PD HABP4 HACD1 HACD3 HACE1 HACL1 HACL2 HADHA HADHB HAPSTR1 HARBI1 HARS1
HARS2 HAUS1 HAUS2 HAUS3 HAUS5 HAUS7 HAUS8 HAVCR2 HAX1 HBP1 HBS1L HCFC1R1 HCFC2 HCN3 HDAC1 HDAC10 HDAC11 HDAC3 HDAC5 HDAC6 HDGF HDHD3 HDHD5 HDIP1 HDLBP
HEATR5A HEBP1 HEBP2 HECA HECTD3 HECTD4 HECW2 HEG1 HELB HELZ HELZ2 HEMK1 HERC3 HERC4 HERPUD1 HERPUD2 HES4 HEXA HEXB HEXD HEXIM1 HEY1 HEY2 HGFAC HIBADH
HIBCH HIF1A HIF3A HILPDA HINT1 HIP1 HIP1R HIPK3 HIRA HIRIP3 HIVEP1 HJURP HK1 HLA-DMA HLCS HLF HLX HM13 HMBOX1 HMCES HMG20A HMG20B HMGB1 HMGB2 HMGCL
HMGCLL1 HMGN2 HMGN4 HMGXB3 HMOX2 HNRNPA0 HNRNPA2B1 HNRNPD HNRNPDL HNRNPF HNRNPK HNRNPL HNRNPLL HNRNPU HNRNPUL1 HOMER1 HOMEZ HOOK2 HOXA13 HOXC13 HOXC9 HOXD3 HP1BP3 HPF1 HPS1
HPS3 HPS4 HPS5 HPS6 HPSE HR HRAS HRK HROB HS1BP3 HS3ST3A1 HS3ST3B1 HSBP1L1 HSD11B1L HSD17B10 HSD3B7 HSDL1 HSF4 HSP90AA1 HSPA12A HSPA1A HSPA1B HSPA2 HSPA9 HSPB6
HSPD1 HSPE1 HSPE1-MOB4 HTATSF1 HTD2 HTR6 HTRA2 HTRA3 HTT HUS1 HYAL2 HYAL3 HYCC1 HYCC2 HYKK HYPK IBA57 ICAM3 ICE1 ICE2 ID3 IDH1 IDH2 IDH3A IDI1
IDS IER2 IFFO2 IFI30 IFI35 IFI6 IFNGR1 IFRD1 IFT38 IFT56 IFT80 IGF2BP2 IGF2BP3 IGF2R IGFBP6 IGFBP7 IGFLR1 IHH IKBIP IKZF5 IL10RA IL10RB IL11 IL12A IL17RB
IL1RAP IL6ST ILK ILRUN IMMP2L IMMT IMP3 IMP4 IMPA1 IMPACT IMPDH1 IMPDH2 INA INAFM1 INCA1 ING2 ING5 INIP INKA2 INO80B INO80B-WBP1 INO80C INO80E INPP1 INPP4A
INPP5A INPP5F INPP5K INPPL1 INSIG1 INSM2 INSR INTS12 INTS13 INTS14 INTS3 INTS4 INTS9 INVS IP6K2 IPO13 IPO4 IPO8 IQCC IQCH IQCK IQCN IQGAP1 IQGAP3 IQSEC2
IREB2 IRF1 IRF2BPL IRF3 IRF5 IRF6 IRF9 IRGQ IRS2 IRX3 IRX4 IRX5 ISCA2 ISCU ISG15 ISG20 ISG20L2 ISLR2 ISOC1 IST1 ITFG1 ITGA1 ITGA3 ITGA4 ITGA6
ITGA7 ITGAV ITGB1 ITGB1BP1 ITGB4 ITGB5 ITK ITPKA ITPKC ITPRID2 ITSN1 ITSN2 IWS1 IZUMO1 JAK2 JAKMIP2 JARID2 JMJD6 JMJD8 JOSD1 JOSD2 JPT2 JRKL JUND JUP
KANK1 KANK2 KANK3 KANSL1 KANSL1L KANSL3 KANTR KAT2B KAT5 KAT6B KAT7 KATNA1 KATNAL1 KATNBL1 KAZALD1 KBTBD3 KCMF1 KCNB1 KCNB2 KCNC1 KCNC3 KCNC4 KCNG3 KCNH4 KCNH6
KCNIP2 KCNIP3 KCNJ4 KCNMB4 KCNN4 KCNQ2 KCNQ4 KCTD10 KCTD11 KCTD13 KCTD15 KCTD16 KCTD18 KCTD19 KCTD2 KCTD21 KCTD3 KCTD5 KCTD7 KCTD9 KDM1A KDM1B KDM2B KDM3B KDM4B
KDM4C KDM5A KDM5B KDM5C KDM8 KDSR KEAP1 KHDC1 KHK KHNYN KIAA0040 KIAA0232 KIAA0319 KIAA0319L KIAA0513 KIAA0753 KIAA0930 KIAA1191 KIAA1586 KIDINS220 KIF12 KIF14 KIF16B KIF1B KIF1C
KIF20B KIF2A KIF2C KIF7 KIFC1 KIFC2 KIN KIRREL2 KISS1R KIZ KLC1 KLC2 KLC3 KLF10 KLF11 KLF13 KLF15 KLF16 KLF3 KLF4 KLHL11 KLHL17 KLHL21 KLHL23 KLHL26
KLHL27 KLHL28 KLHL32 KLHL42 KLHL7 KLK8 KLLN KLRG1 KMT2A KMT2B KMT5A KMT5B KMT5C KNDC1 KNOP1 KNSTRN KNTC1 KPNA2 KPNA3 KPNA4 KPNB1 KPTN KRABD3 KRAS KRI1
KRT8 KTN1 L3MBTL2 LACC1 LACTB LAMA1 LAMA3 LAMB1 LAMC1 LAMC3 LAMP1 LAMP2 LAMTOR1 LAMTOR2 LAMTOR4 LAMTOR5 LAP3 LAPTM4A LARP1 LARP1B LARP4 LARP4B LARP7 LARS2 LASP1
LATS2 LBR LCORL LCP1 LDB1 LDHA LDHB LDHC LDLR LEMD2 LEMD3 LENG8 LEPR LEPROT LGALS1 LGALS3 LGALS8 LGI4 LGMN LHFPL5 LHX4 LHX6 LIG1 LIMA1 LIMD1
LIMK2 LIMS1 LIN37 LIN52 LIN54 LIN9 LINC02693 LINGO1 LIPT2 LITAF LIX1L LLGL2 LMAN1 LMBR1 LMBRD1 LMBRD2 LMF2 LMNB1 LMO4 LMO7 LMTK3 LNPEP LNPK LNX2 LOC102724159
LOC730098 LOX LPAR3 LPCAT1 LPCAT4 LPIN1 LPIN3 LRCH4 LRFN3 LRFN4 LRIF1 LRIG1 LRIG2 LRP1 LRP10 LRP2BP LRP3 LRP6 LRP8 LRRC1 LRRC14 LRRC23 LRRC27 LRRC28 LRRC3
LRRC36 LRRC37A3 LRRC37B LRRC40 LRRC46 LRRC47 LRRC49 LRRC57 LRRC63 LRRC73 LRRC75B LRRC8A LRRC8B LRRC8D LRRC8E LRRD1 LRRFIP2 LRRIQ3 LRSAM1 LRWD1 LSG1 LSM11 LSM5 LSM7 LSR
LTBP2 LTBP3 LTBP4 LTN1 LTO1 LUC7L LUC7L2 LUC7L3 LURAP1 LUZP1 LYPD3 LYPD4 LYPD6B LYPLA1 LYPLA2 LYPLAL1 LYRM7 LYRM9 LYSMD3 LYSMD4 LYST LZIC LZTS2 LZTS3 M6PR
MACF1 MACIR MACO1 MACROD2 MAD2L1BP MAD2L2 MADCAM1 MAF1 MAFA MAFB MAFF MAFK MAGEF1 MAGI3 MAGIX MAGOHB MAK16 MAML1 MAN1A2 MAN1B1 MAN2A2 MAN2B1 MAN2B2 MANBAL MAP1A
MAP1LC3B MAP1S MAP2 MAP2K1 MAP2K2 MAP2K4 MAP3K10 MAP3K13 MAP3K14 MAP3K2 MAP3K21 MAP3K3 MAP3K6 MAP3K8 MAP4K1 MAP4K4 MAP4K5 MAP7D1 MAPK1 MAPK10 MAPK11 MAPK12 MAPK14 MAPK3 MAPK6
MAPK7 MAPK8 MAPK8IP1 MAPK8IP3 MAPK9 MAPRE2 MARCHF10 MARCHF2 MARCHF6 MARCHF7 MARCHF8 MARCHF9 MARVELD3 MAST1 MAST2 MAST4 MASTL MAT2B MATCAP1 MATN1 MATR3 MAZ MBD2 MBD5 MBD6
MBLAC2 MBNL3 MBOAT7 MBTD1 MBTPS1 MCC MCCC1 MCEE MCL1 MCM10 MCM3AP MCM4 MCM7 MCM9 MCMBP MCOLN3 MCRIP1 MCRIP2 MCTP1 MCU MCUB MCUR1 MDC1 MDFIC MDGA1
MDM2 MDM4 MDP1 MEAK7 MECP2 MECR MED10 MED12L MED15 MED16 MED17 MED20 MED21 MED22 MED24 MED26 MED31 MED7 MED9 MEF2A MEF2B MEF2D MEGF6 MEGF8 MEGF9
MEIG1 MELTF MEPCE MESD MESP1 MET METAP1 METTL1 METTL13 METTL15 METTL21A METTL22 METTL23 METTL25 METTL25B METTL26 METTL27 METTL2A METTL2B METTL8 MFAP3 MFAP3L MFGE8 MFN2 MFNG
MFSD1 MFSD11 MFSD12 MFSD2A MFSD6 MFSD8 MGA MGAT1 MGAT4B MGME1 MGMT MGRN1 MGST3 MIA3 MIB1 MIB2 MICAL1 MICAL2 MICAL3 MICALL1 MICOS13 MICU1 MICU2 MIDN MIEN1
MIER1 MIER3 MIF MIGA1 MIIP MIMS1 MIMS2 MINDY1 MINDY2 MINK1 MIOS MIPEP MIR9-1HG MIS18A MKI67 MKNK1 MKNK2 MKRN1 MKRN2 MLEC MLF2 MLH1 MLLT1 MLLT10 MLLT3
MLXIP MMADHC MMEL1 MMP11 MMP24OS MMS19 MMS22L MMUT MND1 MNMIP1 MNT MOB1A MOB1B MOB3C MOB4 MOCOS MOCS1 MON1B MON2 MORC2 MORC3 MORF4L1 MOSPD2 MOSPD3 MOXD1
MPC1 MPC2 MPHOSPH10 MPHOSPH6 MPHOSPH8 MPI MPLKIP MPND MPP1 MPP2 MPP3 MPV17L2 MRAP2 MRI1 MRM3 MRNIP MROH1 MROH8 MRPL1 MRPL10 MRPL11 MRPL16 MRPL18 MRPL24 MRPL27
MRPL28 MRPL33 MRPL34 MRPL38 MRPL39 MRPL4 MRPL40 MRPL44 MRPL45 MRPL49 MRPL50 MRPL51 MRPL55 MRPS12 MRPS14 MRPS16 MRPS18B MRPS24 MRPS27 MRPS28 MRPS31 MRPS34 MRPS35 MRPS5 MRPS6
MRTFA MRTFB MSC MSH6 MSL1 MSRB1 MSTO1 MSX1 MT2A MTA2 MTA3 MTAP MTARC2 MTCH1 MTCL2 MTDH MTF1 MTF2 MTFMT MTFR1L MTHFD1 MTHFD1L MTHFD2L MTHFR MTHFS
MTHFSD MTIF2 MTM1 MTMR10 MTMR12 MTMR14 MTMR2 MTMR3 MTMR4 MTMR7 MTMR9 MTNAP1 MTPN MTRES1 MTSS2 MTUS1 MUC3A MUS81 MUTYH MVD MVP MXD3 MXD4 MXI1 MXRA7
